Organism: Homo sapiens
Source: Harmonizome
Sets of proteins targeted by drugs by data aggregation

PTGDR2 (15(R)-15-METHYL-PGD2)
MCHR1 (S36539)
PAX8, GLP1R, IDH1, NFE2L2 (DIGITOXIGENIN; A 5beta-cardenolide having hydroxy substituents at the 3beta- and 14beta-positions. (Chemical Entities of Biological Interest Ontology, CHEBI_42219))
RGS4 (D-ALANINE; The D-enantiomer of alanine. (Chemical Entities of Biological Interest Ontology, CHEBI_15570))
DRD2 (FLUPHENAZINE ENANTHATE)
CRHR1 ([125I]CRF (OVINE))
CRHR2, CRHR1 ([125I]ASTRESSIN)
NR1H4 (COMPOUND 3F [FESTA ET AL., 2019])
TAS2R8 (S6821)
ROCK1, ROCK2 (RIPASUDIL HYDROCHLORIDE DIHYDRATE)
ERBB2 (GLYCOOPTIMIZED TRASTUZUMAB-GEX)
CXCR4 (CXCL12H25R (MONOMER))
CALCR ([125I]CALCITONIN (SALMON))
TACR1 (FOSNETUPITANT CHLORIDE HYDROCHLORIDE)
OPRL1 (SCH-486757)
NFE2L2 (METHYL ABIETATE)
CDK5, CDK4, CDK2 (PURVALANOL A; A purvalanol that has formula C19H25ClN6O. (Chemical Entities of Biological Interest Ontology, CHEBI_47600))
IKBKB (IKK-BETA INHIBITOR R-28)
SPHK1 (COMPOUND 28 [PMID: 35439002])
KISS1R (PEPTIDE 234)
PSMB1 (COMPOUND 3B [PMID: 24946214])
SMARCA4, SMARCA2 (SMD-3040)
MTNR1A, MTNR1B ([125I]SD6)
PARP2, PARP1 (PARP1 INHIBITOR (S)-G9)
FFAR1 (COMPOUND 4 [PMID: 27074625])
CYP2B6, ESR2, ESR1, CYP2C9 (OSPEMIFENE; An organochlorine compound that is a selective estrogen receptor modulator; used for treatment of dyspareunia. (Chemical Entities of Biological Interest Ontology, CHEBI_73275))
TRPV6 (SOR-C13)
G6PD (PHENAZOPYRIDINE)
CFTR, NFE2L2 (UCCF-029)
HMGCR (COMPOUND 33 [PMID: 17574412])

Collection: DGIdb Drug Targets 2026
